Curated Gene Ontology annotations of one organism
Evidence codes: ISS sequence or structural similarity

sarcoplasm (cellular component, GO:0016528)
- MB (Myoglobin): located in, ISS

nitrite reductase activity (molecular function, GO:0098809)
- MB: enables, ISS

oxygen carrier activity (molecular function, GO:0005344)
- MB: enables, ISS

peroxidase activity (molecular function, GO:0004601)
- MB: enables, ISS

removal of superoxide radicals (biological process, GO:0019430)
- MB: involved in, ISS

Organism: Anas poecilorhyncha
